Organism: Caenorhabditis elegans
Source: WormBase phenotype annotations

Genes whose perturbation gives this phenotype (1):
- exc-5 (DH domain-containing protein): (allele) WBPaper00040156

Further genes annotated to more specific terms (216):
algn-11, algn-13, alh-6, aps-1, arf-5, arp-1, arp-11, atp-1, atp-3, C32D5.11, C37C3.2, C46H11.2, cap-1, cap-2, cchl-1, cct-1, cct-2, cct-4, cct-5, cct-7, cdc-42, ced-10, chil-11, cht-6, cni-1,
dhc-1, dlc-1, dlk-1, dnc-1, dnc-2, dyci-1, dylt-1, dyrb-1, E03H4.8, eif-2Bepsilon, eif-3.G, etr-1, exoc-8, F10E7.9, F17E9.3, F25H2.4, F37B12.3, F47B10.9, F49C12.12, F53E2.2, fat-6, fat-7, flh-3, gbf-1, gei-4,
gldi-4, gon-1, hars-1, hel-1, his-1, his-17, his-18, his-19, his-2, his-20, his-21, his-22, his-27, his-28, his-3, his-30, his-33, his-37, his-38, his-39, his-4, his-40, his-45, his-47, his-49,
his-5, his-50, his-51, his-52, his-53, his-54, his-55, his-57, his-6, his-62, his-63, his-65, his-69, his-7, his-73, his-8, hpo-11, hpo-34, iars-1, ifo-1, ints-1, ist-1, K08F9.1, K08F9.3, let-805,
let-92, lis-1, lpin-1, M117.3, mboa-7, mdmh-35, mrpl-11, mrpl-4, npp-26, nrd-1, nstp-10, nstp-2, ntl-2.1, nud-1, nud-2, ostd-1, paa-1, pab-1, par-1, par-3, par-5, par-6, pars-1, pas-5, pas-6,
pbo-1, pbs-3, pbs-4, pbs-5, phy-2, pkc-3, pod-2, ptrn-1, R04F11.2, R12E2.17, R53.4, rab-10, rab-7, ran-1, rfip-1, rho-1, rpl-10L, rpl-11.1, rpl-22, rpl-3, rpl-35A, rpl-5, rpn-3, rpn-6.1, rpn-8,
rps-15A, rps-2, rps-9, rpt-3, rpt-4, rpt-6, sec-20, sec-24.2, sek-3, smgl-1, sna-3, snr-1, snr-2, snr-4, snr-5, snr-6, spl-1, sptl-1, syf-1, syx-18, syx-5, T05H4.4, T23B3.8, T24B8.7, tba-1,
tba-2, tba-4, tbb-1, tbb-2, tnt-2, toe-1, try-3, tufm-2, ulp-2, unc-116, unc-32, unc-60, uso-1, vars-1, vha-10, vha-12, vha-13, vha-15, vha-17, vha-2, vha-20, vha-4, vha-5, vha-6, vha-8,
vha-9, vps-20, vps-24, vps-28, vps-32.1, vtip-1, W03C9.5, W09D10.5, W09H1.4, wdr-62, Y17G7B.18, Y19D2B.1, Y49E10.21, Y71H2AL.2, ykt-6, ZC262.7

Phenotype: endosome localization variant
Any variation in the subcellular localization of membrane bound organelles, known as endosomes,  that traffic material between the plasma membrane and internal compartments of the cell, compared to control.
Identifier: WBPhenotype:0002100
Parent terms: is a cell component localization variant
Child terms with annotated genes: recycling endosome localization variant (212); late endosome localization variant (28); early endosome localization variant (28)
